Phenotype: single microtubule bundle with aster-like microtubules
Species: Schizosaccharomyces pombe
Database: PomBase single-locus phenotype annotations
Description: A physical cellular phenotype observed in the vegetative growth phase of the life cycle in which all detectable microtubules are present in a single bundle and are not normally crosslinked, resulting in an aster-like organisation. See PMID:15068790.
Identifier: FYPO:0007982
Parent terms: is a single microtubule bundle during mitotic interphase

Genes whose perturbation gives this phenotype (1):
- rsp1 (random septum position protein, DNAJ domain protein Rsp1): rsp1-1 (amino_acid_mutation, Not assayed or wild type, microscopy) PMID:15068790
